GO term: telomere tethering at nuclear periphery
Species: Caenorhabditis elegans
Database: Gene Ontology annotations
Description: The process in which a telomere is maintained in a specific location at the nuclear periphery.
Identifier: GO:0034398
Parent terms: is a telomere localization
Aspect: biological process
Evidence codes: IBA biological aspect of ancestor

Genes annotated directly (2):
- npp-10 (Nuclear pore complex protein Nup98): involved in, IBA
- npp-6 (NUP160 middle TPR domain-containing protein): involved in, IBA
